Organism: Mus musculus
Source: Alliance of Genome Resources curated wild-type expression
Aspect: anatomical structure

Genes expressed here (2):
- Myh7 (myosin, heavy polypeptide 7, cardiac muscle, beta): (TS28, immunohistochemistry) PMID:30695685
- Myh2 (myosin, heavy polypeptide 2, skeletal muscle, adult): (TS28, immunohistochemistry) PMID:30695685

Structure: vastus intermedius
Identifier: EMAPA:36243
Parent terms: is a quadriceps femoris muscle
